Transcription factor: ZSCAN32 (zinc finger and SCAN domain containing 32)
Species: Homo sapiens
Database: ChEA3 tissue library, colon
Content: genes co-expressed with the factor in samples of this tissue

Co-expressed genes (300):
ZNF174, OBI1, ZNF79, BMS1, MFAP3L, ZNF670, THAP9, ZNF77, SLC25A52, PALB2, WDCP, TTC4, USP10, RRN3, CSNK2A1, THUMPD3, ZRANB1, TMX2P1, MNAT1, TCP10L, BEND3P3, AASDHPPT, ALG10, ALKBH1, MED27,
DONSON, DDN, PPAT, DNASE1L2, ODF2, TRIM37, C16orf46, CCSAP, WDR53, ATP6V1E2, NBEAP3, DUXAP8, EIF2S1, WDR89, ZC3HC1, ZSCAN21, ELOA, ANKRD18EP, TYW3, ZNF473, MED6, ZNF286A, CDCA2, ADAM21, COQ10A,
ZNF416, CDK2, RCL1, POLR2B, FAM187A, LSG1, TRIM23, NIFK, ARHGAP19, ULBP3, RIOK1, NUFIP1, MAK16, GCSHP5, ZNF322, PARG, SLC39A6, POLR1E, RPL23AP7, LL22NC03-80A10.6, PAX9, NARS2, PRIM2, NOP14, ZKSCAN4,
ALKBH8, NOC3L, PINX1, TUBGCP3, MRPS31P4, GRPEL2, ZNF354A, HSF2, CAMSAP1, SMARCA5, FAM91A1, RRP1B, ISL2, CBX8, RP11-155G14.5, NUP98, FBXL13, PRPF4, CSNK1G1, FAM220A, ZNF184, PRDX1, CCT2, SMG8, BEND3P1,
CASTOR2, RPF2, INTS2, NUP58, PELI3, CENPQ, SLBP, METAP2, C4orf46, DDX21, RP11-611O2.3, POLR1B, NCAPG, CCT4, ZNF597, CPSF1P1, SOCS7, ARL13B, CLP1, KPNA6, IQCH, TBC1D26, KDM1A, TGS1, NCAPD3,
MPHOSPH10, TRIT1, INTS13, IFNWP19, EXO1, ZNF317, ILF2, ZNF146, LRRC39, NOL10, CTB-60B18.10, RP11-98J23.2, MTNAP1, ABCF2, RPS6KB1, CCNF, ZNF860, STX6, RPL32P29, ZFP1, MATCAP2, DNAJC9, PACC1, DBIL5P, EPOP,
SASS6, ST13, ZNF749, TAF5, HAUS6, CDC25A, LYAR, FOXD4L1, LTA4H, MOSMO, GS1-259H13.13, ADSL, CDC6, LA16C-60H5.7, HNRNPA1L2, CDC14B, RFWD3, GTPBP4, UNC119B, TNPO3, PIP5K1A, PSMD6, RSL1D1, SMU1, AIRIM,
FOXD4, SUPT16H, SKOR1, SUZ12, GEMIN5, WDR3, WDR75, ZNF280C, UTP18, LRRC8B, PSPC1, ZKSCAN2, CCNB3, JADE3, CDC7, TMEM81, ERCC6L, RSL24D1, PRC1, CASP8AP2, PTENP1, NUP54, NUP133, TAF4B, CTR9,
SNRNP48, SNW1, CCT8, OSGIN2, PPP1R8, RBAK, MAP2K1, RP11-632K20.2, NCAPG2, RIOX1, RPAP3, ULBP1, CTD-2104P17.1, KLRA1P, TTF1, CFAP20, ZMYM1, TTC27, CWF19L1, AL022067.1, TIPIN, VRK1, AOC2, WDHD1, EZH2,
WDR43, PSMD12, LYG1, CEP55, NEMP1, API5, FASTKD5, PARP1, TIGD3, XRN2, KIF2C, MCM10, RACGAP1, NKIRAS1, TRMT44, CKAP5, RP11-1415C14.4, DFFBP1, TRMT10C, STIP1, AHCTF1, RPRD1A, ZBTB35, CBX2, HOMER1,
CDCA4, RAET1K, MFAP1, BICD2, PMS2, PYGL, CHRNA5, KATNA1, BRMS1L, SART3, CLSPN, MSANTD4, CCNT1, CENPN, EEF2KMT, DCP1A, ESF1, RCC1, TEX21P, FAM86C1P, MANEAL, TGM1, KIF14, CTD-2116N17.1, TAF1A,
RAE1, KNSTRN, ZNF410, SMC3, SORD2P, FOXK2, PSMC1, TUBBP5, ANKRD27, XRCC6, MSH2, NUP160, RFC4, ZNF263, XXBAC-BPG32J3.20, LBX2, CNOT10, NGDN, ALX3, NKRF, XPO5, ELOVL3, ETF1, ARK2N, PCGF6
